CTCF_fibroblast of lung_hg19_6
Homo sapiens, Harmonizome dataset ENCODE Transcription Factor Binding Site Profiles

Set type: transcription factor binding site profile
Association: gene-transcription factor binding site profile associations by binding of transcription factor near transcription start site of gene in cell line
Measurement: transcription factor DNA-binding by ChIP-seq

Genes (2163):
ARHGEF40, CCDC6, ABTB3, COL5A2, ADRA1D, COPRS, DCAF12, EEF2K, AQP3, DNMT3B, CPNE2, FHOD1, COG6, ALG10B, CSNK2A2, CEP57, NCBP3, CASP10, CMIP, CDC42EP1, ARPP19, FAM225B, CREBRF, TRMO, CMTM3,
CDH13, MUCL3, CRIM1, AP2A2, EPOR, ABHD5, FGF14, BACC1, MISO1, BRPF3, APOB, ARHGEF2, CSPP1, CABP1, FBXO46, ADORA2B, CIMIP5, GRK2, AGO2, EMP2, FBLN1, ANKRD53, CHRNA1, ADAMTS10, AHCTF1,
FAR1, ANTXR2, CCDC71L, FBXO45, FAF1, ANKRD10, DDIT4, CCDC144A, CCDC163, DKK2, CNKSR2, CLIP1, C2CD4A, ANKRD17, CTTNBP2, DLG4, EPHB1, APOBEC3C, ABHD14B, CHST12, LINC02908, ARL5C, CFAP68, DNAH11, CRYBG1,
ARHGEF17, DBNDD1, DRD1, CCNP, ATG16L2, CDK11A, AQP7P1, CLDN20, EIF3F, DDX20, CYLD, ATP6V0CP3, DCDC1, CDC42EP2, LINC01621, EXOSC1, CRY1, COPS4, ELP5, CDKN2A, ARL6, ATG9A, EIF5, DEF8, DISP1,
DEFB121, ASAP3, ADGRG6, DRAM2, ADAM12, CNPY4, C12orf71, AKAP7, ETFDH, CLGN, AKR1B1, C14orf119, DLK2, AMIGO3, ETS2, DOK2, CHP1, EPHA2, EID1, ARK2N, CCDC117, CSRNP1, ACER2, ADORA1, ABCB7,
EME2, TRIR, BTRC, ADRA2B, ARHGEF39, CIAO1, CC2D2B, CRKL, ATOX1, CCS, FBXO38, DLC1, DARS2, IFT38, ATP9A, BRWD1, CLN3, ARMH1, BTC, DTWD2, ARHGAP25, CELF3, CBLN2, ASTL, DEPDC1B,
COQ2, CCDC184, DHX8, DNMBP, CDC14A, SIRAL1, CDR2L, CDC20, DOCK10, DLG5, ASNS, CEP95, CRYBB2P1, ARMC12, CDK9, COG1, DSE, COX17, ACY1, FGF8, DPY19L1, CEP350, FAS-AS1, CACNG7, DNAJC9-AS1,
C21orf58, DHX35, DNAH10, ELOVL1, CASC2, ASB8, DPH1, CTTNBP2NL, CDC42BPG, FYB2, CTDNEP1, ALDH16A1, C1orf220, ATMIN, ALG13, CHST2, CDAN1, DDHD2, TSLIG3A, MINDY1, EIF4EBP3, CCZ1, AXDND1, C11orf24, CBL,
COX20, CRLS1, ARAP1, TMEM267, DUSP28, FBXO33, CCDC102A, AGAP1, ABCB6, DISC1, DCAF5, EYA4, ALCAM, ANKRD2, CSMD3, ENTPD6, ERH, ARPC5L, CA11, ARFGAP2, CERS1, FDX1, CAMKK2, CHCHD4, ATPAF2,
AVIL, CDC42SE1, CABCOCO1, EPHB3, ARIH2OS, CCT5, SINHCAF, ACTL6A, FANCM, CLEC12B, EVA1C, ALG1L1P, COL11A1, CSHL1, ATP5F1D, CKLF-CMTM1, FAS, AZI2, FAM225A, A2ML1, CDH11, CSRNP2, CCDC59, DIPK1A, CPEB1,
ARHGEF16, CNOT10, FBXO28, COPS7B, AP3B1, CES3, ANKRD20A2P, DAPK2, CCN2, BCS1L, ERI2, EXOC8, PHETA2, FAM43A, CERCAM, EEIG2, ACSS2, ANKLE2, BTF3, ACOX1, CAPG, EVC, LINC03040, CENPN, DGKH,
DYM, CUTC, ENDOG, CFAP184, BOD1, CCER1, MIR646HG, ESS2, ADCY1, CCDC38, COX15, COMMD6, CPNE1, CLCN2, CMTR2, ATP1B3, DDX41, AZIN1, CALCA, CMC2, C20orf203, CCN1, DNAAF3, EIF2B4, CEACAM5,
AP3M2, CYB5D1, CAV1, DZIP3, BMP2K, DUSP16, CYCSP52, ARMCX6, BHLHE40, ADAM19, ANXA5, ACOT13, FAM149B1, ADAM33, ELMO2, CEACAM3, COBLL1, CYTH3, EML6, DDX60, C15orf40, CCDC150, B3GLCT, FAM227B, DAPK3,
FAM111B, KCNJ5-AS1, ACADSB, BUB3, EIF1AD, MAPDA, INAVA, DENR, CTTN, CHD1L, DAZAP2, CDK5RAP3, ARSA, ANXA6, SIRAL2, ACBD7, COL1A1, BRF2, INSYN2A, EPDR1, CSTF3, ARSK, COLCA1, CLUHP3, DMAC2L,
BTN2A1, CPEB4, ENOSF1, APLP2, CRELD1, CYP20A1, COL6A2, ABHD15, ARMCX5-GPRASP2, ARMC5, BCAP31, CX3CL1, ATP6V1F, ALOXE3, EMID1, ABHD3, CXADR, CNPPD1, C12orf57, BCAT1, EPS15, AHSA1, CYB561D1, CDRT15P3, CEBPE,
CDC73, BAG3, FAM131C, ANO6, CACHD1, ELFN1, VSIR, ERCC6, FAM193B, ABCA3, COL21A1, CHD2, CDON, CHKB, BICDL1, FGF14-IT1, CIAO2A, ESPL1, DNPH1, ERMARD, DUSP1, ODAD3, CYB5R1, CFLAR, MINDY2,
DCAF17, INKA1, EEF2, ABHD14A, POPDC1-AS1, ADAMTS12, ADPGK, ENC1, EPHB2, FCHSD2, C1orf122, ANGPTL2, EPB41L4A, ATL2, COX6C, BYSL, ENO1-AS1, DAD1, DOCK4, ARNT, FAM177B, C2CD5, DENND2C, CDKL4, BAG2,
ARHGAP19-SLIT1, ARHGAP5-AS1, VMA22, DRG2, ARHGDIA, BEND3, COXFA4L3, FAM241A, COX14, WHRN, ERAP1, CSNK1G1, RIPOR3, DNM1, ANKRD30BL, CMTM4, CEP126, CYP3A7, DCC, CADPS2, DPF3, CTH, F2R, TEX55, COL18A1,
OTULINL, CASP2, DNAJB4, ESPN, BATF2, ENPP1, CDK14, CNNM4, DNM2, CAGE1, FFAR1, BORCS6, ERCC5, ACTR1A, UQCC4, DENND4B, CEPT1, BUD31, CENATAC, CTSL, ATP10D, B3GAT2, F10, FAM161B, COLEC12,
ARIH1, BKGD, TAFA2, C1QBP, CCNE2, ANKRD34A, ESAM, DNLZ, CHRND, CDADC1, C6orf62, ATP5MG, BANF1, BOLL, ARL6IP6, CDC14B, CDKN3, AKAP5, FGF19, ARGLU1, ERMP1, ARRDC3, CNP, ZBED11, DDX42,
PRMT2IP, ASB9P1, ANKRD49, DNAJB14, BIRC7, ARFRP1, COPS5, EXTL3, TRAPPC14, ANKRD20A4P, ARIH2, ABI1, ABHD1, ANKRD42, DYRK2, DDX47, C10orf105, BRAT1, ACAT1, S1PR3, ADRB3, FANCF, DRC8, EPHB6, C12orf42,
DDAH1, ACTB, C17orf58, CC2D2A, FAM131A, CPED1, DNASE1, CD38, CENPA, CD209, CLPX, BZW1, FAM151B, DAPK1, CSF3, DIRC3, ELOF1, CLASP2, AGBL5, CCDC85B, C3orf38, FABP6, C1QL4, CDC25B, CFAP418,
ANO3, ARRDC1-AS1, ARF6, CIZ1, CTR9, CEP192, CHCHD5, BHMT, MTRES1, ADAMTS15, ENTPD4, CADM2, DCTN1, CDC37, YJU2, CORO2A, ANKHD1, DKK1, AQP7, ALAD, C1orf174, BBS9, CREB3L1, ACCS, LINC02870,
DOCK8, CFAP69, CAMTA1, BAZ1B, C19orf73, ATP8B2, COL20A1, ASTN2, BBS10, ANGPTL4, DAB1, FARP1, ATG16L1, DDX21, EPHB4, C7orf57, CCDC97, CEP135, CD276, DHRS13, ANGPTL5, DLX3, C2orf68, EPHA6, CALCB,
BBLN, FANK1, VPS35L, BACH2, ACYP2, DTD1, CYP27B1, ADCK5, COMMD2, ATM, EHMT1, FAHD2A, FBXO17, BOLA3, CFAP410, FAM120A, BOD1L1, DLEU2, AAMP, COQ6, DCTN6, CNPY1, CEP43, CELF1, CBLN3,
ANKRD31, B4GALT4, CCT3, GASK1B, ANKRD44, BDNF, FANCI, CHCT1, EPN3, EOMES, B2M, ADK, FGF2, CD80, AJUBA, COX6A1, EMC9, COPA, RTL8A, DNAI7, ESYT2, EIF2S1, TSPOAP1, CD164, FAM107B,
CADM1, CLHC1, C16orf86, ATL3, ENOX1, ARG2, CRB2, CRYM, FHIP1A, CAPRIN2, CHAF1A, ERBIN, CCDC159, CNKSR3, ARTN, AGAP3, DNAJC6, CCDC178, CLCN3, EPPIN, DNAJB2, CAPZA2, DCAF6, EIF2D, CIB2,
ZNF22-AS1, C4orf46, LINC02875, C1GALT1, ADAMTS17, RUSF1, EFHD1, CLU, ALDH9A1, CYSTM1, ERP29, ELAC1, ANKRD52, ECD, ACOT7, ATP6V0E1, API5, DAB2, FANCE, DNAJC10, FABP5, CITED2, EIF5A, AKR1C2, CMPK1,
ARHGAP12, FAM13B, CISH, CCDC28B, ECHDC1, CLNS1A, ALK, EXOG, AP4E1, AP5M1, ETNPPL, DDX18, ACOT2, DGCR6, CDK17, EPC1, BLID, ENOPH1, CDK11B, CCDC88C, CDV3, DVL1, APBB1, CACNA1C, BPI,
APOL2, DGKA, ADD2, BIRC2, ARHGEF26, COL5A1, CPNE7, MYG1, EIF4E2, ATP6V1A, FAM111A, ACBD5, DCTN4, EVC2, ELOVL4, CCDC144CP, EPM2A, CCDC7, BTN2A3P, ARHGAP19, INTS15, CLDN11, AIP, ANKRD36B, EEF1D,
ARSI, ASNSD1, DEK, EMSY, BLOC1S5, CENPO, CHD3, ABCE1, CLEC11A, CORO7-PAM16, DENND1B, EIF5B, COTL1, ABCA2, ATOH7, BLOC1S3, ACBD4, CHSY1, CENPM, BCL2L1, VCF1, DDX5, E2F1, CAPN5, ELFN2,
HOATZ, ATF4, BAIAP2, DRAM1, CTNNBL1, AGRN, CAPSL, DNAAF9, CRTC2, ATN1, DLEC1, CTXN1, FBXO34, COL23A1, ACTR3B, CHMP4A, ATF1, ARL6IP1, FDXACB1, COMMD7, EWSAT1, ARL2-SNX15, DUSP23, FAF2, COPZ2,
FAT4, EXOSC3, CHUK, FBL, ACP2, EHD3, CYP46A1, FAN1, BCAR3, ENTPD7, CPNE3, ATAD1, FAM89B, BHLHE41, ARAF, FAM222A, ATAD2, FAM78B, APBA3, GPAT3, CLPB, SHLD2P3, C1QC, GPAT4, AP3M1,
C9orf50, ETV7, CYP51A1, FADS1, CUL5, CYP2A6, TIMCC, AVPI1, C1orf52, CATIP, ANXA7, AHCY, CDKN1C, B9D1, EPC2, CENPS, ANXA4, AQR, BCO2, CUX1, ACTR3, AKTIP, E2F5, FIMP1, C5orf34,
CCL27, ARHGEF1, NIBAN2, CDC123, AFP, CFAP276, DIRAS3, ADRA1B, BACE2, DNAJC15, CLCF1, ALPK3, BRIX1, DCLRE1B, ATP6V1G1, ARVCF, RIGI, CGGBP1, AANAT, ARL2, AKR1B15, AGO1, PABIR1, CDIN1, ATXN1,
AADAT, CCNA2, DUSP7, CCDC80, BAG1, DPP8, TMEM266, CNOT3, ARPC4, C1orf54, EAF1, ADO, DBP, CDCA8, FAM162B, BANP, CRNDE, AIG1, EIF3G, FAM217B, ESCO1, ERBB3, CPT1C, CXCL12, CCPG1,
DCTN2, CARINH, ACE, ERCC4, FAM171B, BDP1, EXD3, CPSF3, EPHA5, FBXO6, CWF19L2, CCZ1B, CALCRL, ATP5MC3, ADAMTS1, ARHGEF18, COL8A1, ABR, CLEC14A, ATG101, C1orf115, CEACAM6, ELMO1, CTCF, CACNA2D1,
C17orf75, EIF4E, CASKIN2, APOE, SLIRP-OT1, DUSP5, ATP8B4, DNPEP, AURKB, ACSL3, COQ10B, LINC02872, DNMT3A, ALS2, FAM162A, AMMECR1L, ARPC1A, CPE, ELL3, AMIGO2, ADAM17, DOCK8-AS1, CFAP300, CAND1, ANKLE1,
EP400, TOGARAM1, ARSJ, BCAS4, CPNE8, ACAD9, AAA1, ARID4B, DNAJA4, ERC1, ESYT1, ADGRG2, ARF5, AP4B1, BARX2, E2F3, FHIP2A, DDHD1, DOLK, AMFR, UTP25, DEF6, DGKD, CHCHD10, ATP6V0A1,
FAM32A, AP1G2, CASK, STUM, AEBP1, ACADVL, FANCC, ARHGAP26, GON7, CEP162, AAMDC, EFCAB10, ACSF2, SGF29, CBX6, CLDN1, EXOC7, FERMT2, CHMP4B, FBXO9, ASPHD1, AHCYL1, DIAPH1, CREM, BSCL2,
ARL4C, FAM156A, FBXO31, CCNK, CCDC43, BMPR1B, DEPP1, ATP6V1G2, CNOT4, F2RL1, CLDN23, C6orf120, CNOT8, CCDC126, C5orf63, D2HGDH, ARHGAP10, CCDC40, DDR2, APMAP, CEP70, BAIAP2L1, ATXN2L, DKKL1, ANKRD46,
CXCL17, COL13A1, CEBPA, ALG10, BTN2A2, FES, FARS2, BPTF, FAM220A, MRNIP, EXPH5, FAM241B, ASF1B, C3orf18, COMTD1, TLE5, DNTTIP1, ATP2A2, DYNC1LI2, TLCD3B, ATP6V1B2, COL19A1, CNNM2, APOBEC1, ACTR8,
COX8A, CCDC144BP, ESR2, EML3, DPAGT1, DMXL1, CASP3, EPS8L2, COG2, CCDC24, CTRL, ACAD8, BMP1, ALKBH1, BMP4, FAM20A, CD14, CDC20B, BAP1, SACK1D, CRYZ, FANCA, CENPB, CCBE1, ERAL1,
DCAF13, CFL1, ADCY4, CASP7, CPEB3, CCNJ, APLN, CPSF7, ACAA1, SAXO5, MIDEAS, COX11, CTNNB1, ADGRL2, B4GALT6, AVPR1A, ESRRA, DIRAS2, ATP7A, ANP32B, ACVR2A, ARHGAP42, EPB41L4A-AS1, DMRTA1, DPEP3,
CBX2, FH, ADAMTSL5, XTBD1, BAMBI, EPHA1, ACLY, CHST7, ENO1, CBFB, DDX46, FAM117B, FAM47E-STBD1, EYA1, MTNAP1, CYRIB, EFNB2, DYNC2H1, CARM1, BICD2, C11orf71, FGF10, C11orf86, FAM120AOS, ACP6,
ABCC5, CFL1P1, DLX2, CDKN2B-AS1, ACSM1, DEPTOR, BBS2, ADSS1, AGFG1, CHPT1, DALRD3, ERLIN2, ATOSA, AGBL3, CFAP119, CIB1, DTX4, DTL, ALG3, DMTN, CEBPD, DIPK2A, CLIC4, BAHD1, CASKIN1,
ELF3, CHRNE, ARL3, CUL4A, CREBZF, DNM1L, ELOVL2, ARPC4-TTLL3, C1orf198, ATXN7L3B, AASS, BIVM, AHSG, BUB1, CSRP2, EXOSC6, CFLAR-AS1, SPMIP4, GARIN1A, CLPTM1L, CCND1, FCHO2, CFAP206, ETV6, AMZ1,
ADAMTSL4, ALG9, BNC2, CD82, INSYN2B, CRLF3, EVI5L, CAMLG, CD274, CHGB, CAMK2D, CEP85, C1orf50, CISD3, AXIN2, MINDY4, ABHD18, CXCL1, ANXA11, C22orf46P, CCR10, DMPK, ANKRD6, ELMO3, ATP7B,
BRMS1, CHRM1, ADAP2, ACTA2, CSNK1A1, AP1S3, EOLA2, ABHD4, CCDC18, ACBD6, FAM171A2, ALDH6A1, EPCIP-AS1, ELL2, RBIS, BIK, EFNB1, ACVR1, ATP1B1, ABT1, ANKRD13D, CRABP2, CAB39L, CORIN, EPN2,
VCF2, ATOSB, FMC1, CBLL1, CNOT11, EIF1B, ADPRM, EFCAB11, ACOT1, ADGRB2, CXCR4, BLM, ABHD8, DACT3, DHRS3, DECR1, BNIP2, CPSF1, CWC15, FBXL8, CDC26, ANTXR1, EMILIN1, DHFR, BPIFA2,
CCNT1, CFAP210, ERP27, TASOR2, CBY3, FAM8A1, EIF1, FGFBP3, ALDH5A1, CHSY3, EID2, BCAT2, EEA1, SNHG32, EPM2AIP1, CHMP4C, CACNB3, ABI3BP, DMAC2, C2CD3, ELOVL7, FAM229B, BAZ2A, CFAP97D1, CHRNA3,
ADGRA3, FAM221A, ALG5, ACTC1, DNAJC24, FGFBP2, CCR1, C14orf132, C1R, CD74, CLSPN, DDX52, CFAP20, ANO5, YWHAH-AS1, CYP1B1, ENDOU, CWC27, ABCD4, CCDC82, DCLRE1C, ACER3, C8orf34, CNNM1, AOC2,
ABCB8, BTBD10, ADGRB3, EPHA4, EPRS1, BTD, AZGP1P1, ELK4, FBXO30, NKAPD1, EZH1, CDS2, ALKBH8, CCNL2, BTG2, CBX4, BCRP2, ANKRD18DP, DDX23, DHPS, DUSP11, CTNNA3, EML5, PCOTH, CYP2C9,
DDX11, REX1BD, FERMT3, ARL4A, ADAMTS8, AP1AR, C11orf16, CUTA, EPO, CA2, CCND3, DGUOK, FGD6, AIRIM, DLL3, BMPR1A, EGLN2, ANP32E, CHKB-CPT1B, CYP4V2, CDK13, FAM216A, CEBPB, DDB1, AKAP8L,
ATP6V1D, ATP5F1B, CT62, APOM, ADNP, ENDOD1, C18orf54, COL14A1, FAM161A, CD300LG, CCDC69, BCL2L13, AXIN1, CHEK2, BTBD17, COX7B, CEMIP, DEPDC7, ABCC4, AFTPH, ENG, CASD1, DMTF1, DDIT4L, COL26A1,
EHD4, CDC7, CA13, AGMAT, EARS2, ADPRS, EIF2B5, ANKH, DBIL5P, CELF5, CFAP77, B3GALT6, CTC1, ANKAR, BTBD18, CPZ, EHD1, CGRRF1, FGF18, COX7A2L, DCXR, AHDC1, AK9, CYTL1, CPS1-IT1,
CMPK2, AGTPBP1, FBXL14, CRCP, C1QL3, CHN1, ADAM9, ATP5ME, CCDC148, ELAVL3, COG3, EYA3, ABTB2, DPP3, CCDC42, CDC42BPA, FBXL19-AS1, ADSL, ATAD2B, BNIP3, APPL2, DEAF1, ADAMTS3, CBR4, CDK2AP1,
DGCR8, C3orf36, FBXO4, BTBD1, CSDE1, CFAP90, ASF1A, CCL1, CRIPT, FAM171A1, TENT5C, CIDEB, DNAAF2, DNAH7, CKLF, ATP5PF, CCDC180, C1QL1, COL6A4P1, ALDH3B1, ZFTRAF1, ARHGAP20, CCNDBP1, EHBP1L1, CCDC149,
DECR2, CAMK4, EFR3B, FAM184A, C20orf96, CCDC142, CACYBP, CFAP52, EBF2, BIN1, CDC34, C12orf56, ASB6, ALG6, CARD9, CHD6, AQP6, ARPC3, EPHX1, ANKRD50, BET1, ARHGEF26-AS1, ACIN1, APBB2, FAM107A,
CNTNAP1, CDK3, EXOC6B, ATP8B3, ATP5MJ, BRI3BP, ATF7IP, CEACAM1, ALKBH2, CTHRC1, PGCKA1, FAM228A, CREG2, FADS2, EIF3J, BICD1, CSRNP3, DCAF11, AFMID, EIF4EBP2, ADCK1, EIF4H, FDPS, DNAJC17, C5orf22,
ABHD17C, APAF1, DRC2, C3orf80, ABCC10, CCDC39, BRAF, DDX6, DOCK5, ADAMTS7, EXOC5, CNOT6L, COMT, ATE1, ADAMTS2, CCDC175, DMXL2, DHRS7, TMEM250, AARS2, AAK1, ADAM15, CTSO, APOA1, C1orf21,
BLOC1S5-TXNDC5, BCL11B, CLTB, CLUL1, CCDC107, DDAH2, BBIP1, CRADD, DHRS4-AS1, AKIRIN2, ANXA2R, FAM167B, ADAMTS9, NAXD, CHMP6, COG8, CNTNAP5, ASAH1, CORO2B, ARF3, ANKRD36, CYB5R4, FBXO32, ADAM32, FHL2,
DSTYK, BRWD3, TOGARAM2, DENND6B, B3GALT4, ARMC10, BTG1, EFNA4, APOA5, DPF1, CFAP299, ADRA2C, FAM66D, APOBEC3B, BLVRB, NALF1, ASB2, ASGR1, CAB39, FBXO48, ATP6V0C, ADRM1, C1RL-AS1, BATF3, DHX34,
ATXN3, FAM149A, CGB1, ABCA1, FAM135A, EGR1, BDKRB1, DIP2B, CCT2, ARHGAP11A, CASP8, DAGLA, BCAM, FBXO43, ANKMY1, EPAS1, POLR1G, ALPL, ECI1, ADH4, DRD3, DCAF15, DMC1, CAD, EGFEM1P,
ATP8A1, INKA2, ACTL10, DAAM1, TEDC1, ETV1, FAM66B, COL1A2, BNIP1, CALR, DDX55, RETREG3, DSN1, ELF5, TENT5A, DACT1, DUSP18, BPGM, ADISSP, DPH7, ACKR3, RIPOR2, CIROZ, ARHGAP27, BANK1,
CSK, ADSS2, FEM1A, CGB7, DENND3, DOC2GP, ANGPT1, EOGT, ADIRF, DUSP13B, CNOT2, AOX1, CCDC66, CS, CABLES2, DOCK1, ANGEL1, CRBN, EFEMP2, BMPER, AMPD3, CLDN6, FADS3, CATSPERT, CXCL5,
CCDC63, ALDH1L2, CMSS1, FAM124A, CD55, ADAMTS14, CCDC127, BCL7C, CENPS-CORT, DDX3X, EP300, BAZ2B, CST9, AURKAIP1, CENPF, CENPL, CCDC73, ARL8B, LRATD1, CCNT2, EPB41L2, SPACDR, ANKHD1-EIF4EBP3, EIF4EBP1, BRD8,
EFNA5, BCL6B, CTSA, C1RL, FAM201A, EXD1, CPNE4, CAAP1, FBXO11, DHX9, CDC42EP4, DPP9, ARMC2, ARID4A, C6orf89, CHST13, ACHE, BICDL3P, CSNK1E, FAM194C, CD160, BRCA1, CHRAC1, DHRS4, BECN1,
TMEM121B, CHMP2A, EPHA10, DOCK9, CDC42, EEFSEC, UQCC6, CNDP2, MAIP1, BNIP3L, ABCA17P, FEM1B, ARID5A, COPZ1, F3, EPB41L4B, COMMD8, CERK, CHAC2, BAK1, DNAJA3, CAPN7, BEST4, DUSP10, AKR1A1,
ARMC6, ADAMTS9-AS2, C9orf40, CALHM5, FERMT1, C16orf95, MIR1915HG, CXCL2, DCUN1D4, FA2H, C1orf56, CYREN, CNTROB, ADM5, CREB3L4, CAPN1, ATP2B4, C19orf25, DNAJC11, DGAT1, CFAP70, TAFA3, EDN1, ABCD2, ODR4,
ANTKMT, DLL4, ATG12, BCL2L12, COL16A1, C1S, EFCAB13, CDKN2C, CCNF, AP3S1, CDH22, APLF, B4GALT7, FBXW5, COL8A2, CTU1, CXXC1, DESI2, CD58, ANAPC2, ATP6V0D1, CETN4P, ACOT11, C4orf36, COIL,
CDIPT, ANKRD19P, ARHGAP29, FAXDC2, FAM76A, HYCC1, ATXN7L1, CLIP3, COL9A2, ANAPC7, LINC02716, FGF7, CLTA, ANKS6, EXO1, ZFTA, DCTD, BRSK2, ATP11B, AGTRAP, DET1, EIF2S3, CILP, ADAP1, CD8A,
CCDC87, ARID5B, CLDN2, BRD7, ARHGAP21, ASXL1, CHCHD6, ATP9B, CD6, DZIP1L, CLIC6, CDKN2A-AS1, ABITRAM, ELN, ADAMTS5, CRY2, ATPSCKMT, ABCA15P, FAM204A, ECHDC2, FGFR1, ARHGAP4, CHEK1, C8G, CKS1B,
ELMOD2, DEGS1, ACTR1B, CDH4, ATXN7L2, CHRNA5, EDEM2, EID2B, ANAPC10, CD72, FAM50B, ARL15, ETFB, FBXL7, CHDH, CNTFR, FAXC, AK5, AMDHD1, BIRC3, C2orf42, AKAP12, C19orf12, DHRS4L1, CNOT7,
ALDH1B1, FAM215A, CAMK1D, CASP6, BTG4, CA14, DDX27, APOO, CTBP2, ABLIM3, DNAJC22, ARHGEF12, CLSTN2, ATP1A1, CIRBP-AS1, CREB3L2, CERKL, AASDHPPT, DUSP6, CIART, EXT1, BBS5, AP2B1, CDH2, EI24,
POPDC1, DNER, CALM2, ASAP2, FBXL13, DNAJC9, HYCC2, CELSR3, BCLAF1, ANKRD63, MIX23, CXXC5, ARL6IP4, ODAD1, CDHR2, ANKIB1, BAZ1A, FBXO16, ECSIT, CASP9, ALKAL2, DNAJC21, DDIAS, CCDC85A, ALKBH5,
PIERCE1, DAAM2, HROB, AHNAK, ANG, CD2BP2, ACTL8, ANKRD39, CATSPERD, FAM76B, CCDC171, BGN, ADRA2A, BEND6, ATP6V0B, DCTPP1, CDC42SE2, ABHD6, ELL, EHD2, BCL11A, DUSP3, CDH24, AMER1, ARHGAP5,
AGO3, ATG3, FAM199X, CCDC83, DROSHA, ATL1, EMB, LRATD2, RAB5IF, B3GALNT2, ARL6IP5, BOLA3-DT, ANKZF1, CDCA4, DCLK3, CYB561, BBS12, DEFB132, C5orf15, DPYSL5, CDYL2, DHRS7B, CCDC47, FAM53B, FBXO42,
COPS8, ANKRD11, ANKRD13B, LINC02210, EGR2, CXCL3, CD24, ATG13, ATG2A, AJM1, EPPIN-WFDC6, ARPC5, LINC02913, FASTKD5, EXT2, GOLM2, CCDC124, DOT1L, DUSP14, ATP5MC2, CMTM2, ANXA2P2, CNNM3, FAM133B, ADM,
FAM66C, BCR, CREB5, ALMS1, ANKRD20A3P, CHST11, ATP6V0E2, C3orf52, ALDH1A2, ADAMTS16, COCH, EEPD1, BCL2L11, FAAP100, AGPAT5, CEACAM8, DENND1C, EIF5A2, ACTR6, ACAD11, CHMP5, DHTKD1, CENPH, ART4, ALG11,
DSEL, CDC27, ELP3, CAMTA2, ACVR1C, CORO7, ABCD1, BASP1, ABHD14A-ACY1, CCDC110, AP5S1, FGF11, CCDC9B, CEP120, ECE2, CFAP58, BMPR2, AKAP1, DIAPH3, ARRB2, BMF, CERS5, FAM168A, EMC6, ANO9,
BRWD1-AS1, CPNE5, ARFIP1, DYRK3, KYAT1, EGR3, DIAPH2, CMKLR1, DRC12, C1QTNF1, ANKK1, FEN1, CCNL1, BACE1, ATXN7L3, ANKRD20A5P, CDC37L1, CTDSPL2, FGFR4, DNAAF1, RRM2, CKB, ARL2BP, DLEU1, ACTN1,
CLOCK, FGF1, CARNMT1, HDHD5, DAZAP1, ACOX3, CNIH1, RETREG2, DDOST, CDKN2AIP, C2orf81, CALB2, CRACR2A, RTL10, CCNI2, ELP6, CYC1, DOCK6, APP, ESRP1, FAM167A, CTPS1, CLCNKB, CSF1R, ABCB10,
FGF9, STMP1, FGFRL1, CATSPER4, CDC40, CGB2, BDH2, CSE1L, ARHGAP22, C3orf49, E2F2, ANKRD18A, TSLIG3C, ARMCX5, CIRBP, ACRV1, DEFB123, ALDH3A2, CCNB2, COQ10A, COA1, CMAHP, NALF2, CLYBL, FASN,
COL27A1, APRT, CACNA1S, DDX19B, COL12A1, ASIC1, CRH, CORO1C, AIPL1, ARID2, DOP1A, F5, ERMN, FBXO7, FAM3C, DYNLL1, FHL3, CATSPERG, CNN3, CNEP1R1, CDKN2B, CYP26C1, ACAP3, CRK, SMIM29,
ASAH2B, CCDC88A, KNL1, B4GALNT1, AFG3L2, CCP110, CEBPG, CNTN5, ENKD1, EIF4ENIF1, ATP5F1E, DNAJC16, CREB1, EXOSC8, ARB2A, DPYSL3, BLOC1S4, DTWD1, CHD9, ALDH7A1, BTBD19, BCL2, ADAMTSL2, CPEB2, CXorf58,
C9orf163, EPB42, CENPV, DUSP4, E4F1, POU2AF3, CDK8, AK3, AFF1, APBA1, DPH6, AAAS, BDNF-AS
